Disease: B-Cell Lymphomas
Species: Homo sapiens
Database: DisGeNET, curated associations
UMLS: C0079731
Class: Neoplastic Process

Associated genes (12):
- EZH2 (enhancer of zeste 2 polycomb repressive complex 2 subunit): score 0.40; CGI; 0 papers
- PTGS2 (prostaglandin-endoperoxide synthase 2): score 0.40; CTD; 1 papers
- TP53 (tumor protein p53): score 0.40; CGI; 0 papers
- SOCS1 (suppressor of cytokine signaling 1): score 0.36; CGI; 0 papers
- TNFAIP3 (TNF alpha induced protein 3): score 0.34; CGI; 0 papers
- CSF3 (colony stimulating factor 3): score 0.32; CTD; 1 papers
- PTPN1 (protein tyrosine phosphatase non-receptor type 1): score 0.32; CTD; 1 papers
- JAK3 (Janus kinase 3): score 0.31; CTD; 1 papers
- MIR143 (microRNA 143): score 0.31; CTD; 1 papers
- MIR145 (microRNA 145): score 0.31; CTD; 1 papers
- NRAS (NRAS proto-oncogene, GTPase): score 0.30; CTD; 1 papers
- EAF2 (ELL associated factor 2): score 0.30; CTD; 1 papers
